# T-shaped vegetative cell with normal cell length

Organism: Schizosaccharomyces pombe
Source: PomBase single-locus phenotype annotations

A cell morphology phenotype observed in the vegetative growth phase of the life cycle in which cell length is normal, and a new growth zone forms along the lateral portion of the cell (often in the middle) before septation, such that a single cell grows in the form of the letter T.

Genes whose perturbation gives this phenotype (18):
- alp1 (tubulin-specific chaperone cofactor D Alp1): alp1-1315 (unknown, Not assayed or wild type, microscopy) PMID:9450991; alp1-1315 (unknown, Not assayed or wild type, microscopy) PMID:9658169; alp1-1356 (unknown, Not assayed or wild type, microscopy) PMID:9658169; 1 more
- mas5 (DNAJ domain-containing protein Mas5): mas5delta (deletion, microscopy) PMID:23697806
- ask1 (DASH complex subunit Ask1): ask1delta (deletion, microscopy) PMID:20624975
- alp11 (tubulin-specific chaperone cofactor B): alp11-924 (partial_amino_acid_deletion, Not assayed or wild type, microscopy) PMID:9658169
- tip1 (CLIP170 family protein Tip1): tip1delta (deletion, microscopy) PMID:23697806; tip1delta (deletion, microscopy) PMID:11007487
- mal3 (microtubule-binding protein Mal3): mal3delta (deletion, microscopy) PMID:20624975
- nda3 (beta-1 tubulin): alp12-1828 (nucleotide_mutation, Not assayed or wild type, microscopy) PMID:9658169
- ase1 (antiparallel microtubule cross-linking factor Ase1): ase1+ (wild_type, Overexpression, microscopy) PMID:15647375
- mod5 (Tea1-anchoring protein Mod5): mod5delta (deletion, microscopy) PMID:12789340
- alp31 (tubulin-specific chaperone cofactor A Alp31): alp31delta (deletion, cell growth assay) PMID:10978278
- tea3 (cell end marker Tea3): tea3delta (deletion, microscopy) PMID:14663827
- cbp1 (ARS-binding protein Cbp1): cbp1delta (deletion, microscopy) PMID:23697806
- atb2 (tubulin alpha 2): alp2-996 (nucleotide_mutation, Not assayed or wild type, microscopy) PMID:9658169; alp2-1377 (unknown, Not assayed or wild type, microscopy) PMID:9658169; atb2-1212 (nucleotide_mutation, Not assayed or wild type, microscopy) PMID:9658169
- tea4 (tip elongation aberrant protein Tea4): tea4-SH3 (amino_acid_mutation, Not assayed or wild type, microscopy) PMID:24554432; tea4delta (deletion, microscopy) PMID:23697806; tea4delta (deletion, microscopy) PMID:15809031; 1 more
- alp16 (gamma tubulin complex GCP6 subunit Alp16): alp16+ (wild_type, Overexpression, microscopy) PMID:12134075
- tea1 (cell end marker Tea1): tea1-1 (unknown, Not assayed or wild type, microscopy) PMID:8187760; tea1delta-200 (partial_amino_acid_deletion, Not assayed or wild type, microscopy) PMID:14663827; tea1-3 (unknown, Not assayed or wild type, microscopy) PMID:8522609; 5 more
- tea2 (kinesin family plus-end directed microtubule motor Tea2): tea2-1 (amino_acid_mutation, Not assayed or wild type, microscopy) PMID:8522609; tea2-T225N (amino_acid_mutation, Not assayed or wild type, microscopy) PMID:12894167; tea2-E366A (amino_acid_mutation, Not assayed or wild type, microscopy) PMID:12894167; 4 more
- pom1 (DYRK family cell polarity protein kinase Pom1): pom1+ (wild_type, Overexpression, microscopy) PMID:20164182; pom1+ (wild_type, Overexpression, microscopy) PMID:22174761; pom1-6A (amino_acid_mutation, Not assayed or wild type, microscopy) PMID:24554432; 1 more

Identifier: FYPO:0000013
Synonyms: cell morphology, T shaped with normal cell length during vegetative growth; T-shaped cell with normal cell length during vegetative growth
Parent terms: is a T-shaped vegetative cell
